# MicroRNA MIR1302 family (MIR1302)

Organism: Homo sapiens
Source: HGNC gene groups

References: PMID:21067568.

Members (11):
MIR1302-8, MIR1302-9, MIR1302-3, MIR1302-7, MIR1302-4, MIR1302-10, MIR1302-1, MIR1302-6, MIR1302-5, MIR1302-2, MIR1302-11

Identifier: HGNC group 1858
Parent terms: subgroup of MicroRNAs (MIR)
